AZD7648
Homo sapiens, DGIdb

Targets (5):
- ATM (ATM serine/threonine kinase): JAX-CKB
- PIK3CA (phosphatidylinositol-4,5-bisphosphate 3-kinase catalytic subunit alpha): inhibitor; GuideToPharmacology
- PIK3CG (phosphatidylinositol-4,5-bisphosphate 3-kinase catalytic subunit gamma): inhibitor; GuideToPharmacology
- PRKDC (protein kinase, DNA-activated, catalytic subunit): inhibitor; GuideToPharmacology
- TP53 (tumor protein p53): JAX-CKB
